Kinase: ASK1/MAP3K5
Species: Homo sapiens
Database: PTMsigDB
Category: kinase substrate sites curated by PhosphoSitePlus

Substrates and sites (13):
- ZNF622 (zinc finger protein 622): S314; T318
- SIAH1 (siah E3 ubiquitin protein ligase 1): T74; T239; T70; T235
- MAP2K3 (mitogen-activated protein kinase kinase 3): S218
- PDPK1 (3-phosphoinositide dependent protein kinase 1): S398; S394
- MAP2K4 (mitogen-activated protein kinase kinase 4): T261
- CDKN1A (cyclin dependent kinase inhibitor 1A): S98
- MAPK14 (mitogen-activated protein kinase 14): T180; Y182
- MAP2K6 (mitogen-activated protein kinase kinase 6): S207
- MAP3K5 (mitogen-activated protein kinase kinase kinase 5): T838; T842; T813; S966
- MAPRE1 (microtubule associated protein RP/EB family member 1): S40; T206; T154
- MAPK8 (mitogen-activated protein kinase 8): Y185; T183
- STRAP (serine/threonine kinase receptor associated protein): T175; S179
- DAXX (death domain associated protein): S176; S184
